GO0003916 dna topoisomerase activity
Mus musculus, miEAA, miRWalk GO mature

microRNAs (2):
mmu-miR-136-5p mmu-miR-425-5p
